microRNA set: positive regulation of histone H3-K4 methylation
Species: Homo sapiens
Database: miEAA, miRPathDB GO Biological process mature

microRNAs (10):
hsa-miR-200a-3p, hsa-miR-34a-5p, hsa-miR-34a-3p, hsa-miR-429, hsa-miR-200c-3p, hsa-miR-146a-5p, hsa-miR-624-3p, hsa-miR-150-3p, hsa-miR-200b-3p, hsa-miR-26a-5p
